Organism: Homo sapiens
Source: Harmonizome dataset CCLE Cell Line Gene Expression Profiles
Set type: cell line
Association: gene-cell line associations by differential expression of gene across cell lines
Measurement: gene expression by microarray

High expression (108):
LOC145783 FMO3 CTAGE1 VIPR1 DPT SNED1 TMEM119 LRRFIP2 SLC37A2 INMT APCDD1L OR5I1 LINC00317 JPH2 SERP2 RBMXL2 IFNLR1 CFAP46 LOC100506457 NETO2 STPG2 MORF4L1 COL10A1 PKD2L2 CCN4
FHL5 ZNF804B CYP27C1 CALM2 CKAP2L TOX2 C16orf95 FPR2 NCAM1 TMEM230 SH2B3 TMEM158 CIP2A ROBO4 CMKLR1 DENND2A FAM20C GPR52 SPTBN5 NRP1 FAM133A LOC100131691 RLIM CENPQ TERB2
REXO6P SFRP2 EHD4 TFAP2C CATSPERT LOC727924 STC1 SLC4A1AP C4orf54 BEND6 ANKRD26 PRNP AP5S1 KIF5B MAGEC2 COLEC10 FKBP1A MEGF10 GXYLT2 SGO2 DNER C3orf70 DKFZp451B082 ADGRL4 SIRPB1
FRMD4A PAK6-AS1 ATP8A2 MMP2 SH3RF3 TAC1 LOC100505685 LRRC15 ZNF503-AS1 COLEC12 MUSK FABP3 CD81 CDK15 CAMK1G ETV1 APOBEC4 AP2S1 SNX21 SLIT2-IT1 KRTAP4-4 STEAP1B CHN1 RTL3 CTSZ
VAT1L CEP43 LOC400654 SIRPD STRA6 LIMD1 CCL8 OTOS

Low expression (185):
ZNF839, YJEFN3, ESRRA, KCNK4, SYT7, CFAP410, CCL21, SMIM5, WNT10B, PRKACG, RHPN1-AS1, FABP2, CALML5, MEG3, ESR2, GAL3ST2, CLCN1, ATP2A1, NACC1, ATAD1, SLCO5A1, VSIG2, TMIGD2, DIRC1, LOC200772,
TLCD3B, IQCF1, GPR61, GRAP, GGTA1P, TUBA3C, KANK3, GGT5, PTEN, CTAG2, TAFAZZIN, CES4A, SLC25A39, PYCR2, GPIHBP1, STAB1, ALPG, ANKRD2, DNAJB8, AGR3, ACAD10, CSNK1A1P1, HIP1R, EPO, FBRS,
FBXW4P1, NHLRC4, RHOV, CYBC1, TNFSF8, CNTN2, LINC02878, ZNF366, ATXN2L, CCDC3, BCL7A, TCAP, SYCE3, LOXHD1, ALX3, MGAT3, KLK1, PRUNE1, CLEC1B, FCRL2, CNTROB, MDFI, LOC100507520, AFMID, CHST8,
MATK, GABRA2, TSPAN33, FAAH, ZNF408, GAL3ST1, CRYGA, APOA4, MAP2K7, CLBA1, THBS4, MIF4GD, FGF21, TMEM25, PODXL2, NBPF3, BAAT, AKAP8L, PHOX2B, PRAM1, PSORS1C1, ASIC3, METTL25B, FASN, NDST4,
TMUB1, CHI3L1, KMT5C, LY86, SSTR5, ARMC7, LRG1, SCARNA2, CHADL, MUC5AC, MRPL38, PRR29, KRT77, CCN5, ARF1, SBK1, LRP5, RALGDS, NOTUM, MAFG-AS1, NUDT14, WNT9B, KSR1, PICK1, KRTCAP2,
HAP1, AIRE, ABCG4, PPIL2, RAX2, MRNIP, SIRT3, IFNG, FLJ13224, RPS14, PPP1R13B, APC2, ROR2, C1orf35, ADORA3, PNMA3, APOBEC2, H4C1, ASPSCR1, GIT1, RAX, ITGB6, PIM3, IGLV3-1, RAB6A,
HSD17B3, SYNGR2, DENND1C, CDK5RAP3, BRF1, HDAC3, PPP1R16B, KCNJ9, CPNE5, NPPA, RHD, GLI4, IGLV4-60, CIB3, UMOD, UQCRC2, GPR132, NPR1, HMX1, LOC100128176, SPIB, SIRT5, APOBR, TMEM92, GZMM,
AKAP4, TTC9B, PMS2P1, MAPKAPK5-AS1, TRBV24-1, PCCB, CPLX3, CRY2, LOC100507501, PNPLA2

Gene set: RPMI7951
Human skin malignant melanoma cells that can be ordered from ATCC. This is a hyperdiploid human cell line with the modal chromosome number of 49, occurring in 24% of cells. Polyploid cells occurred at 22%, which is high. Cells are adherent, and were first harvested in 1971 from a metastatic site in a lymph node. (Experimental Factor Ontology, EFO_0005712)
